Set: spermine TTD 00011039
Species: Homo sapiens
Database: Enrichr library DSigDB
Set type: genes related to a drug: targets, kinase assay hits, perturbation signatures and literature links
Resource: http://tanlab.ucdenver.edu/DSigDB/DSigDBv1.0/

Genes (12):
CYP2C19, GRIN1, GRIN2A, EHMT2, CASP3, CYP1A2, CA9, CA14, CA6, DRD1, CA4, CASP2
